# congenital myopathy 21

Organism: Rattus norvegicus
Source: Rat Genome Database disease ontology annotations
Evidence codes: ISO sequence orthology

A congenital myopathy that is characterized by diaphragmatic weakness and spinal rigidity and that has material basis in homozygous mutation in the DNAJB4 gene on chromosome 1p31.

Genes annotated directly (1):
- Dnajb4 (DnaJ heat shock protein family (Hsp40) member B4): ISO from ClinVar; ISO from OMIM

Identifier: DOID:0081353
Synonyms: CMYO21; CMYP21; congenital myopathy 21 with early respiratory failure
Parent terms: is a autosomal recessive disease; is a congenital myopathy; is a respiratory failure
